Organism: Saccharomyces cerevisiae S288C
Source: Gene Ontology annotations
Aspect: molecular function
Evidence codes: IBA biological aspect of ancestor; IDA direct assay

Genes annotated directly (2):
- ATG45 (Atg45p): enables, IDA (part of cellular response to nitrogen starvation; part of glycophagy; occurs in autophagosome) PMID:38832010; IDA (part of ascospore formation; part of glycophagy) PMID:38832010
- GSY2: enables, IDA PMID:38832010

Genes annotated directly: enables, IBA (4):
PIG2 GAC1 GIP2 PIG1

GO term: glycogen binding
Binding to glycogen.
Identifier: GO:2001069
Parent terms: is a polysaccharide binding
